Organism: Drosophila melanogaster
Source: FlyEnrichr library GO Biological Process 2018
Set type: genes annotated to a Gene Ontology biological process

Genes (29):
CG7653 Ide fzy Cul6 CG9806 key CG4467 Tina-1 CG31233 CG8773 fzr Sply CG1486 CG5849 Psa CG6071 superdeath CG2811 CG2111 IKKbeta CG32473 CG8774 CG11951 O-fut1 SP1029
CG42335 ClpX Cul1 CG31198

Set: organonitrogen compound catabolic process (GO:1901565)
